ZNF215 (zinc finger protein 215)
Homo sapiens, ChEA3 tissue library, pancreas

Content: genes co-expressed with the factor in samples of this tissue

Co-expressed genes (300):
HYLS1, CABYR, FBXO43, CHEK1, ELMOD1, ALKBH2, BUB3, OIP5, RP11-564D11.3, SGO2, NBEAP3, GLRX3, SKA1, DDIAS, CGAS, MELK, C1orf52, WDR76, UBE2T, CENPL, ADORA2B, PCLAF, BIRC5, MRPL11, FAM24B,
PRIM1, RRM2, RUMY4, ERCC6L, KIF23, RUMY1, KIF4A, AIRIM, ZWILCH, RGS20, ATP8B3, SGO1, AUNIP, CDCA8, SNRNP25, PRIM2, GINS1, CIP2A, FBXO5, MCOLN2, L3HYPDH, BUB1B, CEP57L1, ZNF239, ARHGAP11A,
MT1A, BUB1, KNSTRN, DEPDC1, SPC24, COA4, HJURP, CENPI, SLC35F2, RAD51, CEP55, RPF2, SLC35G1, CENPN, RFC4, NRIP3, MRTO4, RUMY2, PIMREG, CENPA, SFXN4, MTFR2, DCUN1D5, FAM216A, HENMT1,
NUDT1, PPIH, TRIP13, TYMS, TPX2, NDC80, RPP30, BCCIP, ZNHIT6, NABP2, MRPS15, ZWINT, ORC1, PARPBP, RPUSD4, DBF4, PRAME, PRC1, MRPL17, PCOLCE2, NEK2, SPDL1, DCTPP1, TTK, EIF3K,
ZNF593, RACGAP1, SUV39H2, FBXO27, CHORDC1, GPN3, KIF2C, DCAF13, MRPL37, KNL1, DNAJC9, CENPH, TIPIN, CTPS1, AURKA, MRPS12, CCDC34, CEND1, MESP2, FAAP24, POLR1E, NUP37, ZNF485, CCNB1, ZNF684,
CDCA5, MYBL1, RUVBL1, EEF1AKMT2, CACYBP, TTPA, HSF2BP, MAPDA, CCDC28A-AS1, NCAPH, MRPS16, CDKN2C, TCAM1P, DEPDC4, SPAG5, EXOSC1, NUSAP1, HASPIN, RAD54B, ULK4P1, STIL, PRMT3, KIF11, UBE2S, GTF2F2,
C1QBP, HELLS, GRHPR, TIMM50, PSRC1, TSACC, RNASEH2A, SNUPN, TMEM138, RAN, UQCRH, DNA2, FBXO6, RP1-89D4.1, MAD2L1, RBFA, CEP20, TBCE, HACD1, SHCBP1, PAF1, CKAP2L, RHEBL1, ANLN, NUP107,
HERC4, JPT1, CDK1, G2E3, DRAP1, SMNDC1, POLR3K, KIF14, PNO1, ASCC1, SUPV3L1, SDHB, HSD17B6, GAS2L3, FUOM, CBX3, ZNF771, HAUS8, CDC20, PSMC4, KIF18A, BLM, CKS1B, ECT2, TRIM59,
RFC5, DRC10, UTP11, C12orf56, CDC7, ALG8, EME1, STOML2, FIGNL1, RPF1, NCAPG2, CCNE1, CDCA7, RPP40, HMX2, LIN9, CCNA2, CDCA4, DTYMK, CHRNA5, CYB5R2, MCM8, MED29, SNRNP40, TEDC2,
NSMCE4A, DKC1, RAD54L, WT1, HOXB7, CKAP2, EXO1, AC006483.5, CCT6A, BRCA2, ECD, B4GALNT1, MSH2, DSCC1, DLGAP5, PNPT1, RP11-345J4.5, GDF5, NCAPG, FBL, KIF22, DTL, TIMM8A, WDR12, GATA2,
MCM10, AKT2, FBXO17, NOC2L, MT1L, PDCD2L, DSN1, CENPO, GEN1, NUP43, CLTA, CENPS-CORT, BRIP1, SH2D5, EXD1, HMX3, CCNB2, YARS2, TAF1A, ACP7, POLQ, MRPL12, CUTC, UCK2, MRGBP,
ZNF511, HOXC13, CENPW, PLK4, LYAR, AKNAD1, BAG2, TESMIN, TIMM21, CDC25C, STAMBPL1, NIFK, ACOT7, PTMAP5, FANCI, RFC2, RRP15, TMEM41B, ATF5, CSTF2, KPNA2, EEF2KMT, SNRPF, LSM5, DLX2
